Organism: Oryza sativa
Source: Plant Cell Marker DataBase (part 1 of 3)
Tissue: root epidermis

Markers, experimental evidence (8):
- LOC_Os02g15700: PMID 33352304
- LOC_Os03g05290: PMID 18037610
- LOC_Os03g12290: PMID 33352304, 33352304
- LOC_Os03g25280: PMID 33352304, 33352304
- LOC_Os03g61470: PMID 33352304, 33352304
- LOC_Os05g04450: PMID 33352304
- LOC_Os06g38960: PMID 33352304, 33352304
- LOC_Os07g43670: PMID 33352304, 33352304

Markers, scrna-seq evidence (4773):
ARD, EVM0142641, EVM0180521, EVM019481, EVM0194811, EVM030192, EVM030255, HKT2;1, KIN14I, LOC107275335, LOC107275458, LOC107275710, LOC107275733, LOC107275896, LOC107275960, LOC107275976, LOC107276116, LOC107276216, LOC107276243, LOC107276274, LOC107276362, LOC107276373, LOC107276380, LOC107276412, LOC107276467,
LOC107276584, LOC107276591, LOC107276688, LOC107276704, LOC107276706, LOC107276726, LOC107276810, LOC107276830, LOC107276860, LOC107276873, LOC107276948, LOC107277064, LOC107277067, LOC107277142, LOC107277179, LOC107277260, LOC107277353, LOC107277412, LOC107277424, LOC107277525, LOC107277540, LOC107277662, LOC107277721, LOC107277774, LOC107277777,
LOC107277913, LOC107278713, LOC107279944, LOC112935992, LOC112936004, LOC124403964, LOC136353595, LOC4324006, LOC4324077, LOC4324144, LOC4324195, LOC4324205, LOC4324249, LOC4324276, LOC4324393, LOC4324398, LOC4324583, LOC4324606, LOC4324610, LOC4324678, LOC4324715, LOC4324730, LOC4324787, LOC4324794, LOC4324806,
LOC4324891, LOC4325026, LOC4325124, LOC4325161, LOC4325180, LOC4325193, LOC4325218, LOC4325249, LOC4325266, LOC4325267, LOC4325382, LOC4325390, LOC4325410, LOC4325509, LOC4325538, LOC4325649, LOC4325700, LOC4325738, LOC4325766, LOC4325847, LOC4325944, LOC4325948, LOC4325991, LOC4325994, LOC4326083,
LOC4326144, LOC4326167, LOC4326175, LOC4326218, LOC4326250, LOC4326394, LOC4326410, LOC4326435, LOC4326436, LOC4326471, LOC4326487, LOC4326530, LOC4326531, LOC4326625, LOC4326644, LOC4326660, LOC4326667, LOC4326838, LOC4326849, LOC4326854, LOC4326869, LOC4326893, LOC4326916, LOC4326963, LOC4327064,
LOC4327121, LOC4327217, LOC4327218, LOC4327269, LOC4327305, LOC4327363, LOC4327377, LOC4327453, LOC4327516, LOC4327571, LOC4327747, LOC4327827, LOC4327860, LOC4327894, LOC4327913, LOC4327955, LOC4327971, LOC4328035, LOC4328043, LOC4328051, LOC4328052, LOC4328065, LOC4328091, LOC4328188, LOC4328197,
LOC4328205, LOC4328275, LOC4328332, LOC4328349, LOC4328531, LOC4328532, LOC4328570, LOC4328586, LOC4328595, LOC4328616, LOC4328720, LOC4328743, LOC4328804, LOC4328869, LOC4328874, LOC4328948, LOC4328986, LOC4329018, LOC4329031, LOC4329091, LOC4329098, LOC4329137, LOC4329179, LOC4329194, LOC4329386,
LOC4329454, LOC4329459, LOC4329509, LOC4329572, LOC4329585, LOC4329601, LOC4329634, LOC4329652, LOC4329683, LOC4329734, LOC4329741, LOC4329943, LOC4330006, LOC4330008, LOC4330045, LOC4330088, LOC4330095, LOC4330099, LOC4330297, LOC4330341, LOC4330378, LOC4330511, LOC4330541, LOC4330565, LOC4330591,
LOC4330606, LOC4330656, LOC4330728, LOC4330747, LOC4330757, LOC4330762, LOC4330779, LOC4330843, LOC4330864, LOC4330867, LOC4330875, LOC4330880, LOC4330950, LOC4330954, LOC4330969, LOC4330974, LOC4331105, LOC4331257, LOC4331479, LOC4331493, LOC4331577, LOC4331598, LOC4331637, LOC4331643, LOC4331650,
LOC4331654, LOC4331665, LOC4331666, LOC4331667, LOC4331671, LOC4331769, LOC4331838, LOC4331847, LOC4331871, LOC4331935, LOC4332020, LOC4332030, LOC4332083, LOC4332095, LOC4332103, LOC4332315, LOC4332381, LOC4332385, LOC4332436, LOC4332487, LOC4332527, LOC4332604, LOC4332627, LOC4332630, LOC4332648,
LOC4332649, LOC4332752, LOC4332948, LOC4333015, LOC4333017, LOC4333168, LOC4333425, LOC4333545, LOC4333569, LOC4333648, LOC4333819, LOC4333883, LOC4333953, LOC4334001, LOC4334013, LOC4334014, LOC4334015, LOC4334272, LOC4334362, LOC4334424, LOC4334437, LOC4334441, LOC4334447, LOC4334451, LOC4334656,
LOC4334657, LOC4334660, LOC4334670, LOC4334675, LOC4334717, LOC4334789, LOC4334848, LOC4334899, LOC4335039, LOC4335203, LOC4335556, LOC4335624, LOC4335666, LOC4335718, LOC4335777, LOC4335802, LOC4335868, LOC4335990, LOC4336001, LOC4336033, LOC4336042, LOC4336052, LOC4336128, LOC4336258, LOC4336267,
LOC4336324, LOC4336357, LOC4336372, LOC4336515, LOC4336529, LOC4336602, LOC4336618, LOC4336623, LOC4336657, LOC4336753, LOC4336814, LOC4336850, LOC4336881, LOC4336893, LOC4336907, LOC4336911, LOC4336912, LOC4336979, LOC4336987, LOC4337384, LOC4337413, LOC4337427, LOC4337448, LOC4337469, LOC4337483,
LOC4337749, LOC4337902, LOC4337987, LOC4338032, LOC4338103, LOC4338154, LOC4338194, LOC4338225, LOC4338232, LOC4338279, LOC4338366, LOC4338382, LOC4338442, LOC4338478, LOC4338597, LOC4338696, LOC4338718, LOC4338753, LOC4338832, LOC4338878, LOC4339030, LOC4339037, LOC4339064, LOC4339080, LOC4339154,
LOC4339269, LOC4339370, LOC4339376, LOC4339378, LOC4339385, LOC4339425, LOC4339483, LOC4339529, LOC4339538, LOC4339697, LOC4339717, LOC4339758, LOC4339790, LOC4339875, LOC4339921, LOC4339974, LOC4340037, LOC4340064, LOC4340115, LOC4340123, LOC4340124, LOC4340151, LOC4340187, LOC4340220, LOC4340374,
LOC4340424, LOC4340464, LOC4340467, LOC4340512, LOC4340525, LOC4340663, LOC4340667, LOC4340736, LOC4340750, LOC4340861, LOC4340904, LOC4340940, LOC4340976, LOC4340986, LOC4341081, LOC4341136, LOC4341217, LOC4341252, LOC4341259, LOC4341261, LOC4341267, LOC4341280, LOC4341328, LOC4341378, LOC4341405,
LOC4341538, LOC4341573, LOC4341584, LOC4341688, LOC4341736, LOC4341911, LOC4341921, LOC4341932, LOC4341933, LOC4341937, LOC4341947, LOC4342070, LOC4342114, LOC4342176, LOC4342187, LOC4342273, LOC4342317, LOC4342407, LOC4342542, LOC4342589, LOC4342633, LOC4342695, LOC4342703, LOC4342776, LOC4343098,
LOC4343183, LOC4343233, LOC4343240, LOC4343309, LOC4343315, LOC4343318, LOC4343419, LOC4343453, LOC4343461, LOC4343462, LOC4343507, LOC4343508, LOC4343536, LOC4343555, LOC4343764, LOC4343822, LOC4343839, LOC4343888, LOC4344049, LOC4344073, LOC4344107, LOC4344156, LOC4344166, LOC4344168, LOC4344196,
LOC4344293, LOC4344301, LOC4344324, LOC4344419, LOC4344422, LOC4344457, LOC4344486, LOC4344489, LOC4344545, LOC4344897, LOC4345030, LOC4345054, LOC4345095, LOC4345100, LOC4345156, LOC4345301, LOC4345310, LOC4345385, LOC4345421, LOC4345431, LOC4345477, LOC4345497, LOC4345498, LOC4345562, LOC4345614,
LOC4345685, LOC4345690, LOC4345755, LOC4345833, LOC4345925, LOC4346042, LOC4346119, LOC4346157, LOC4346235, LOC4346250, LOC4346356, LOC4346475, LOC4346615, LOC4346699, LOC4346723, LOC4346731, LOC4346744, LOC4346961, LOC4346996, LOC4347027, LOC4347070, LOC4347086, LOC4347097, LOC4347111, LOC4347112,
LOC4347161, LOC4347179, LOC4347195, LOC4347248, LOC4347344, LOC4347362, LOC4347407, LOC4347418, LOC4347441, LOC4347473, LOC4347491, LOC4347495, LOC4347510, LOC4347736, LOC4347927, LOC4347975, LOC4348005, LOC4348078, LOC4348146, LOC4348180, LOC4348304, LOC4348316, LOC4348446, LOC4348452, LOC4348558,
LOC4348582, LOC4348590, LOC4348609, LOC4348621, LOC4348639, LOC4348708, LOC4348718, LOC4348774, LOC4348779, LOC4348782, LOC4348831, LOC4348918, LOC4348928, LOC4348978, LOC4349112, LOC4349164, LOC4349212, LOC4349235, LOC4349245, LOC4349286, LOC4349314, LOC4349356, LOC4349427, LOC4349494, LOC4349505,
LOC4349516, LOC4349517, LOC4349544, LOC4349545, LOC4349650, LOC4349725, LOC4349764, LOC4349819, LOC4349830, LOC4349875, LOC4349889, LOC4349916, LOC4349947, LOC4349970, LOC4350063, LOC4350078, LOC4350143, LOC4350603, LOC4350831, LOC4350861, LOC4350916, LOC4351040, LOC4351079, LOC4351082, LOC4351259,
LOC4351297, LOC4351311, LOC4351508, LOC4351537, LOC4351606, LOC4351729, LOC4351777, LOC4351945, LOC4352117, LOC4352118, LOC4352132, LOC4352168, LOC4352221, LOC4352225, LOC4352485, LOC4352488, LOC4352491, LOC4352544, LOC4352563, LOC4352582, LOC4352619, LOC4352685, LOC4352759, LOC4352800, LOC4352813,
LOC4352858, LOC4352897, LOC9266050, LOC9266449, LOC9266598, LOC9266656, LOC9266784, LOC9267088, LOC9267105, LOC9267114, LOC9267157, LOC9267349, LOC9267389, LOC9267438, LOC9267460, LOC9267688, LOC9267890, LOC9268153, LOC9268186, LOC9268288, LOC9268311, LOC9268494, LOC9268771, LOC9268790, LOC9268956,
LOC9268990, LOC9269026, LOC9269043, LOC9269178, LOC9269224, LOC9269266, LOC9269286, LOC9269485, LOC9269659, LOC9269664, LOC9270212, LOC9270250, LOC9270361, LOC9270374, LOC9270523, LOC9270563, LOC9270565, LOC9270643, LOC9270654, LOC9270699, LOC9270827, LOC9271033, LOC9271916, LOC9272063, LOC9272269,
LOC9272536, LOC_Os01g01080, LOC_Os01g01080.1, LOC_Os01g01307, LOC_Os01g01307.1, LOC_Os01g01369, LOC_Os01g01450, LOC_Os01g01450.1, LOC_Os01g01520, LOC_Os01g01620.1, LOC_Os01g01640, LOC_Os01g01660, LOC_Os01g02010, LOC_Os01g02010.1, LOC_Os01g02090, LOC_Os01g02200, LOC_Os01g02880, LOC_Os01g02900, LOC_Os01g02900.1, LOC_Os01g02900.2, LOC_Os01g02920.1, LOC_Os01g02930, LOC_Os01g02930.1, LOC_Os01g02940, LOC_Os01g03130.1,
LOC_Os01g03144, LOC_Os01g03510, LOC_Os01g03530, LOC_Os01g03620, LOC_Os01g03710, LOC_Os01g03730, LOC_Os01g03760, LOC_Os01g03940, LOC_Os01g04010, LOC_Os01g04280.1, LOC_Os01g04290, LOC_Os01g04300, LOC_Os01g04409, LOC_Os01g04580.1, LOC_Os01g04619.1, LOC_Os01g04650, LOC_Os01g04650.1, LOC_Os01g04730.1, LOC_Os01g04950, LOC_Os01g05064, LOC_Os01g05630.1, LOC_Os01g05670, LOC_Os01g05670.1, LOC_Os01g05810, LOC_Os01g06230,
LOC_Os01g06490, LOC_Os01g06490.1, LOC_Os01g06560, LOC_Os01g06580, LOC_Os01g06600, LOC_Os01g06974, LOC_Os01g06990, LOC_Os01g07003, LOC_Os01g07006, LOC_Os01g07010, LOC_Os01g07020, LOC_Os01g07030, LOC_Os01g07040, LOC_Os01g07050, LOC_Os01g07060, LOC_Os01g07250, LOC_Os01g07300, LOC_Os01g07310, LOC_Os01g07370, LOC_Os01g07376, LOC_Os01g07410, LOC_Os01g07410.1, LOC_Os01g07420, LOC_Os01g07750, LOC_Os01g07760.1,
LOC_Os01g07850, LOC_Os01g07850.1, LOC_Os01g07970, LOC_Os01g08090, LOC_Os01g08090.1, LOC_Os01g08320, LOC_Os01g08340, LOC_Os01g08450, LOC_Os01g08560, LOC_Os01g08814, LOC_Os01g08840, LOC_Os01g08960, LOC_Os01g09010, LOC_Os01g09010.1, LOC_Os01g09010.2, LOC_Os01g09080.1, LOC_Os01g09280, LOC_Os01g09510.1, LOC_Os01g09560, LOC_Os01g09560.1, LOC_Os01g09620, LOC_Os01g09640, LOC_Os01g09640.1, LOC_Os01g09670, LOC_Os01g09700,
LOC_Os01g09830.3, LOC_Os01g09880, LOC_Os01g09880.1, LOC_Os01g10010, LOC_Os01g10210, LOC_Os01g10250.1, LOC_Os01g10340, LOC_Os01g10370, LOC_Os01g11010, LOC_Os01g11160, LOC_Os01g11340.1, LOC_Os01g11414, LOC_Os01g11480, LOC_Os01g11650.1, LOC_Os01g11650.2, LOC_Os01g11750, LOC_Os01g11750.1, LOC_Os01g11810, LOC_Os01g11910, LOC_Os01g12090.1, LOC_Os01g12100.1, LOC_Os01g12270, LOC_Os01g12390, LOC_Os01g12390.1, LOC_Os01g12650,
LOC_Os01g12690, LOC_Os01g12800, LOC_Os01g12830, LOC_Os01g12910, LOC_Os01g12910.1, LOC_Os01g13000, LOC_Os01g13030, LOC_Os01g13060, LOC_Os01g13120, LOC_Os01g13210, LOC_Os01g13210.1, LOC_Os01g13540, LOC_Os01g13700.1, LOC_Os01g13800, LOC_Os01g13930.1, LOC_Os01g14650, LOC_Os01g14650.1, LOC_Os01g14660, LOC_Os01g14660.1, LOC_Os01g14670, LOC_Os01g14670.1, LOC_Os01g14690, LOC_Os01g14690.1, LOC_Os01g14980, LOC_Os01g15029,
LOC_Os01g15120, LOC_Os01g15320.1, LOC_Os01g15610.1, LOC_Os01g15610.2, LOC_Os01g15610.3, LOC_Os01g15640, LOC_Os01g15770, LOC_Os01g15970.1, LOC_Os01g15979.1, LOC_Os01g16030, LOC_Os01g16190, LOC_Os01g16230, LOC_Os01g16240, LOC_Os01g16430, LOC_Os01g16714, LOC_Os01g16714.1, LOC_Os01g16890.1, LOC_Os01g16900, LOC_Os01g16900.1, LOC_Os01g17160, LOC_Os01g17190, LOC_Os01g17390, LOC_Os01g17430, LOC_Os01g18050, LOC_Os01g18070,
LOC_Os01g18170.1, LOC_Os01g18220, LOC_Os01g18744.1, LOC_Os01g18800, LOC_Os01g18800.1, LOC_Os01g18910, LOC_Os01g18910.1, LOC_Os01g18950, LOC_Os01g18950.1, LOC_Os01g18970, LOC_Os01g18970.1, LOC_Os01g19020, LOC_Os01g19020.1, LOC_Os01g19330, LOC_Os01g19450, LOC_Os01g19450.1, LOC_Os01g19800, LOC_Os01g19800.1, LOC_Os01g19820, LOC_Os01g19820.1, LOC_Os01g19840.1, LOC_Os01g19940.1, LOC_Os01g20181, LOC_Os01g20181.1, LOC_Os01g20730,
LOC_Os01g21120.1, LOC_Os01g21180.1, LOC_Os01g21180.2, LOC_Os01g21440.1, LOC_Os01g21440.2, LOC_Os01g21960, LOC_Os01g22010, LOC_Os01g22010.1, LOC_Os01g22010.2, LOC_Os01g22370, LOC_Os01g22490.1, LOC_Os01g22520, LOC_Os01g22520.1, LOC_Os01g22640, LOC_Os01g22900.1, LOC_Os01g23610, LOC_Os01g23620, LOC_Os01g23740, LOC_Os01g24255.1, LOC_Os01g24550.1, LOC_Os01g24560.1, LOC_Os01g24680, LOC_Os01g24680.1, LOC_Os01g24710.1, LOC_Os01g25030,
LOC_Os01g25100, LOC_Os01g25274, LOC_Os01g25386, LOC_Os01g25484, LOC_Os01g25484.1, LOC_Os01g25540, LOC_Os01g25560, LOC_Os01g25560.1, LOC_Os01g26664, LOC_Os01g26970, LOC_Os01g27150, LOC_Os01g27150.1, LOC_Os01g27210, LOC_Os01g27240, LOC_Os01g27340, LOC_Os01g27390.1, LOC_Os01g27390.2, LOC_Os01g28030, LOC_Os01g32120, LOC_Os01g32120.1, LOC_Os01g32330, LOC_Os01g33020, LOC_Os01g33204, LOC_Os01g34390, LOC_Os01g34480,
LOC_Os01g34700.1, LOC_Os01g34790, LOC_Os01g34970, LOC_Os01g34974, LOC_Os01g34974.1, LOC_Os01g36460, LOC_Os01g36950, LOC_Os01g37110, LOC_Os01g37800, LOC_Os01g37800.1, LOC_Os01g37800.2, LOC_Os01g37832, LOC_Os01g37980, LOC_Os01g38490, LOC_Os01g38500, LOC_Os01g38620.1, LOC_Os01g38660, LOC_Os01g39000, LOC_Os01g39310, LOC_Os01g39860, LOC_Os01g39923.1, LOC_Os01g40094, LOC_Os01g40189.1, LOC_Os01g40200, LOC_Os01g40330,
LOC_Os01g40330.1, LOC_Os01g40470, LOC_Os01g40470.1, LOC_Os01g40570, LOC_Os01g40570.1, LOC_Os01g40630, LOC_Os01g40630.1, LOC_Os01g40650.1, LOC_Os01g40660, LOC_Os01g40860, LOC_Os01g40860.1, LOC_Os01g40870, LOC_Os01g40870.1, LOC_Os01g41010, LOC_Os01g41010.1, LOC_Os01g41124, LOC_Os01g41124.1, LOC_Os01g41220, LOC_Os01g41240.1, LOC_Os01g41610.1, LOC_Os01g41660, LOC_Os01g41660.1, LOC_Os01g41870, LOC_Os01g41870.1, LOC_Os01g42010,
LOC_Os01g42016, LOC_Os01g42200, LOC_Os01g42380.2, LOC_Os01g42430, LOC_Os01g42470, LOC_Os01g42470.1, LOC_Os01g42470.2, LOC_Os01g42510, LOC_Os01g42520, LOC_Os01g42650, LOC_Os01g42650.1, LOC_Os01g42730.1, LOC_Os01g42850, LOC_Os01g42850.1, LOC_Os01g42860.1, LOC_Os01g42864.1, LOC_Os01g42870, LOC_Os01g42880, LOC_Os01g43020, LOC_Os01g43160.1, LOC_Os01g43420, LOC_Os01g43520, LOC_Os01g43540, LOC_Os01g43540.1, LOC_Os01g43580,
LOC_Os01g43580.1, LOC_Os01g43700, LOC_Os01g43710, LOC_Os01g43710.1, LOC_Os01g43720.1, LOC_Os01g43729.1, LOC_Os01g43729.2, LOC_Os01g43750, LOC_Os01g43890, LOC_Os01g44040, LOC_Os01g44130, LOC_Os01g44330, LOC_Os01g45160, LOC_Os01g45179, LOC_Os01g45250.1, LOC_Os01g45274, LOC_Os01g45274.1, LOC_Os01g45640, LOC_Os01g45720.1, LOC_Os01g45730, LOC_Os01g45900, LOC_Os01g45960, LOC_Os01g46070.1, LOC_Os01g46070.2, LOC_Os01g46080,
LOC_Os01g46080.1, LOC_Os01g46240, LOC_Os01g46400, LOC_Os01g46510, LOC_Os01g46570, LOC_Os01g46610.1, LOC_Os01g46932, LOC_Os01g46950, LOC_Os01g47050, LOC_Os01g47080, LOC_Os01g47470, LOC_Os01g47570, LOC_Os01g47680, LOC_Os01g47690.1, LOC_Os01g47780, LOC_Os01g47780.1, LOC_Os01g48130, LOC_Os01g48130.1, LOC_Os01g48190, LOC_Os01g48280.1, LOC_Os01g48390, LOC_Os01g48390.1, LOC_Os01g48440, LOC_Os01g48714.1, LOC_Os01g48750,
LOC_Os01g48750.1, LOC_Os01g48750.2, LOC_Os01g48760.1, LOC_Os01g48770.1, LOC_Os01g48790, LOC_Os01g48850, LOC_Os01g48910, LOC_Os01g48910.1, LOC_Os01g48960, LOC_Os01g48960.1, LOC_Os01g49026, LOC_Os01g49160, LOC_Os01g49190, LOC_Os01g49190.1, LOC_Os01g49360.1, LOC_Os01g50104.1, LOC_Os01g50160, LOC_Os01g50160.1, LOC_Os01g50200.1, LOC_Os01g50720, LOC_Os01g50750, LOC_Os01g50770, LOC_Os01g50820, LOC_Os01g50820.1, LOC_Os01g50840,
LOC_Os01g51120, LOC_Os01g51210, LOC_Os01g51220, LOC_Os01g51270, LOC_Os01g51280, LOC_Os01g51310.1, LOC_Os01g51310.2, LOC_Os01g51380, LOC_Os01g51634, LOC_Os01g51920, LOC_Os01g51920.1, LOC_Os01g52050, LOC_Os01g52180, LOC_Os01g52180.1, LOC_Os01g52214, LOC_Os01g52260, LOC_Os01g52260.1, LOC_Os01g52410, LOC_Os01g52890, LOC_Os01g52890.1, LOC_Os01g52920, LOC_Os01g53040.1, LOC_Os01g53294, LOC_Os01g53294.1, LOC_Os01g53680,
LOC_Os01g53730, LOC_Os01g53810, LOC_Os01g53810.1, LOC_Os01g54100, LOC_Os01g54119, LOC_Os01g54350, LOC_Os01g54560, LOC_Os01g54620, LOC_Os01g54620.1, LOC_Os01g54670, LOC_Os01g54860, LOC_Os01g55229, LOC_Os01g55320.1, LOC_Os01g55320.2, LOC_Os01g55510, LOC_Os01g55540.1, LOC_Os01g55770, LOC_Os01g55780, LOC_Os01g55780.1, LOC_Os01g55830, LOC_Os01g55830.1, LOC_Os01g55870, LOC_Os01g55940, LOC_Os01g55940.1, LOC_Os01g56130,
LOC_Os01g56130.1, LOC_Os01g56180, LOC_Os01g56180.1, LOC_Os01g56180.2, LOC_Os01g56310, LOC_Os01g56330, LOC_Os01g56420.1, LOC_Os01g56420.2, LOC_Os01g56420.3, LOC_Os01g56470, LOC_Os01g56570, LOC_Os01g56600, LOC_Os01g56880.1, LOC_Os01g57030.1, LOC_Os01g57040, LOC_Os01g57040.1, LOC_Os01g57040.2, LOC_Os01g57050.1, LOC_Os01g57100, LOC_Os01g57260, LOC_Os01g57570, LOC_Os01g57700, LOC_Os01g57840, LOC_Os01g57840.2, LOC_Os01g57880,
LOC_Os01g58130, LOC_Os01g58130.1, LOC_Os01g58310, LOC_Os01g58420, LOC_Os01g58550, LOC_Os01g58580, LOC_Os01g58640, LOC_Os01g58740, LOC_Os01g58890, LOC_Os01g58890.1, LOC_Os01g58890.2, LOC_Os01g59150, LOC_Os01g59200, LOC_Os01g59570, LOC_Os01g59600.1, LOC_Os01g59670, LOC_Os01g59680, LOC_Os01g59950, LOC_Os01g59990.1, LOC_Os01g60110, LOC_Os01g60190.1, LOC_Os01g60790.1, LOC_Os01g60860, LOC_Os01g60960, LOC_Os01g61060,
LOC_Os01g61370, LOC_Os01g61440, LOC_Os01g61460, LOC_Os01g61460.1, LOC_Os01g61500, LOC_Os01g61500.1, LOC_Os01g61580, LOC_Os01g61620, LOC_Os01g61710, LOC_Os01g61760, LOC_Os01g61880, LOC_Os01g61924, LOC_Os01g62020, LOC_Os01g62110.1, LOC_Os01g62130, LOC_Os01g62200.1, LOC_Os01g62460, LOC_Os01g62480, LOC_Os01g62490, LOC_Os01g62600, LOC_Os01g62620, LOC_Os01g62744, LOC_Os01g62850, LOC_Os01g62850.1, LOC_Os01g62950,
LOC_Os01g63420, LOC_Os01g63800, LOC_Os01g64090.1, LOC_Os01g64100, LOC_Os01g64110, LOC_Os01g64300, LOC_Os01g64370, LOC_Os01g64490, LOC_Os01g64520, LOC_Os01g64570, LOC_Os01g64570.1, LOC_Os01g64650, LOC_Os01g64700, LOC_Os01g64700.1, LOC_Os01g64760, LOC_Os01g64790.1, LOC_Os01g64840, LOC_Os01g64930, LOC_Os01g64970, LOC_Os01g65080, LOC_Os01g65090, LOC_Os01g65100, LOC_Os01g65210, LOC_Os01g65230, LOC_Os01g65380,
LOC_Os01g65380.1, LOC_Os01g65510, LOC_Os01g65550, LOC_Os01g65690, LOC_Os01g65830, LOC_Os01g66130, LOC_Os01g66560, LOC_Os01g66900.1, LOC_Os01g66940, LOC_Os01g66960, LOC_Os01g67010, LOC_Os01g67090, LOC_Os01g67090.1, LOC_Os01g67190, LOC_Os01g67290, LOC_Os01g67560, LOC_Os01g67850.1, LOC_Os01g67850.2, LOC_Os01g67870, LOC_Os01g67870.1, LOC_Os01g67950, LOC_Os01g68650.1, LOC_Os01g68710, LOC_Os01g68770, LOC_Os01g68770.1,
LOC_Os01g68780, LOC_Os01g68950.2, LOC_Os01g69130, LOC_Os01g69140, LOC_Os01g69270, LOC_Os01g70100, LOC_Os01g70110, LOC_Os01g70190, LOC_Os01g70190.1, LOC_Os01g70210, LOC_Os01g70500, LOC_Os01g70710.2, LOC_Os01g70780, LOC_Os01g70960, LOC_Os01g71010, LOC_Os01g71050, LOC_Os01g71070, LOC_Os01g71070.1, LOC_Os01g71094, LOC_Os01g71200, LOC_Os01g71200.1, LOC_Os01g71280, LOC_Os01g71380, LOC_Os01g71380.1, LOC_Os01g71420,
LOC_Os01g71740.1, LOC_Os01g71830.1, LOC_Os01g71860, LOC_Os01g71860.1, LOC_Os01g72020, LOC_Os01g72020.1, LOC_Os01g72080.1, LOC_Os01g72100, LOC_Os01g72130.1, LOC_Os01g72150, LOC_Os01g72230, LOC_Os01g72460.1, LOC_Os01g72480, LOC_Os01g72610, LOC_Os01g72610.1, LOC_Os01g72710, LOC_Os01g72810, LOC_Os01g72834, LOC_Os01g72834.1, LOC_Os01g73000, LOC_Os01g73040, LOC_Os01g73040.1, LOC_Os01g73140.2, LOC_Os01g73300.1, LOC_Os01g73310,
LOC_Os01g73980, LOC_Os01g74350, LOC_Os02g01220, LOC_Os02g01220.1, LOC_Os02g01280.1, LOC_Os02g01500, LOC_Os02g01590, LOC_Os02g01890, LOC_Os02g01960, LOC_Os02g01960.1, LOC_Os02g02040, LOC_Os02g02190, LOC_Os02g02320, LOC_Os02g02370.1, LOC_Os02g02370.2, LOC_Os02g02380, LOC_Os02g02380.1, LOC_Os02g02410, LOC_Os02g02410.1, LOC_Os02g02490, LOC_Os02g02524, LOC_Os02g02700, LOC_Os02g02700.1, LOC_Os02g02840, LOC_Os02g02840.1,
LOC_Os02g02870, LOC_Os02g02890.2, LOC_Os02g02920, LOC_Os02g03280, LOC_Os02g03450, LOC_Os02g03470, LOC_Os02g03740, LOC_Os02g03850, LOC_Os02g03860, LOC_Os02g03870.1, LOC_Os02g04020, LOC_Os02g04100, LOC_Os02g04120, LOC_Os02g04199, LOC_Os02g04250, LOC_Os02g04250.1, LOC_Os02g04325, LOC_Os02g04450, LOC_Os02g04650, LOC_Os02g04840, LOC_Os02g05030, LOC_Os02g05050, LOC_Os02g05340, LOC_Os02g05340.1, LOC_Os02g05680,
LOC_Os02g05692, LOC_Os02g05710, LOC_Os02g05744, LOC_Os02g05900, LOC_Os02g06290, LOC_Os02g06290.1, LOC_Os02g06380, LOC_Os02g06380.1, LOC_Os02g06650, LOC_Os02g06650.1, LOC_Os02g07010, LOC_Os02g07060, LOC_Os02g07060.1, LOC_Os02g07160, LOC_Os02g07160.1, LOC_Os02g07260.1, LOC_Os02g07260.2, LOC_Os02g07410, LOC_Os02g07490, LOC_Os02g07490.1, LOC_Os02g07720, LOC_Os02g07870, LOC_Os02g07910, LOC_Os02g07980, LOC_Os02g08010,
LOC_Os02g08100, LOC_Os02g08100.1, LOC_Os02g08180.2, LOC_Os02g08180.3, LOC_Os02g08500, LOC_Os02g08500.1, LOC_Os02g09080, LOC_Os02g09080.1, LOC_Os02g09220, LOC_Os02g09359, LOC_Os02g09470, LOC_Os02g09490.1, LOC_Os02g09530, LOC_Os02g09630, LOC_Os02g09720, LOC_Os02g09720.1, LOC_Os02g09740, LOC_Os02g09940, LOC_Os02g10040, LOC_Os02g10290, LOC_Os02g10290.1, LOC_Os02g10480, LOC_Os02g10510, LOC_Os02g10520, LOC_Os02g10640,
LOC_Os02g10730, LOC_Os02g10850, LOC_Os02g10860, LOC_Os02g11050, LOC_Os02g11050.1, LOC_Os02g11820, LOC_Os02g11840, LOC_Os02g11890, LOC_Os02g12300, LOC_Os02g12480, LOC_Os02g12560, LOC_Os02g12650, LOC_Os02g12690.1, LOC_Os02g12810, LOC_Os02g13150, LOC_Os02g13330, LOC_Os02g13380.1, LOC_Os02g13530.1, LOC_Os02g13650, LOC_Os02g13660, LOC_Os02g13965, LOC_Os02g13980, LOC_Os02g14130, LOC_Os02g14130.1, LOC_Os02g14460,
LOC_Os02g14760.1, LOC_Os02g14760.2, LOC_Os02g14770, LOC_Os02g14770.1, LOC_Os02g14890, LOC_Os02g14890.1, LOC_Os02g15020, LOC_Os02g15230, LOC_Os02g15230.1, LOC_Os02g15700.1, LOC_Os02g15700.2, LOC_Os02g16030, LOC_Os02g16040.1, LOC_Os02g16500, LOC_Os02g16550, LOC_Os02g16620, LOC_Os02g17320, LOC_Os02g17380, LOC_Os02g17390, LOC_Os02g17880, LOC_Os02g17900, LOC_Os02g18380.1, LOC_Os02g18410, LOC_Os02g18430, LOC_Os02g18840,
LOC_Os02g18850, LOC_Os02g18850.1, LOC_Os02g19210, LOC_Os02g19510, LOC_Os02g19510.1, LOC_Os02g19640, LOC_Os02g19640.1, LOC_Os02g20170, LOC_Os02g20850, LOC_Os02g21080, LOC_Os02g21250, LOC_Os02g21280, LOC_Os02g21280.1, LOC_Os02g21890.2, LOC_Os02g21970, LOC_Os02g22160, LOC_Os02g22680, LOC_Os02g25020, LOC_Os02g25060, LOC_Os02g25060.1, LOC_Os02g25080, LOC_Os02g25580, LOC_Os02g25780, LOC_Os02g25780.1, LOC_Os02g25780.2,
LOC_Os02g25840, LOC_Os02g25900, LOC_Os02g26154, LOC_Os02g26330.1, LOC_Os02g26430, LOC_Os02g26464.1, LOC_Os02g26700, LOC_Os02g26814, LOC_Os02g28720, LOC_Os02g29550.1, LOC_Os02g30050.1, LOC_Os02g30210, LOC_Os02g30210.1, LOC_Os02g30280, LOC_Os02g30280.1, LOC_Os02g30310, LOC_Os02g30460.1, LOC_Os02g30470.2, LOC_Os02g30600.2, LOC_Os02g30810.1, LOC_Os02g31010, LOC_Os02g31030.1, LOC_Os02g31290, LOC_Os02g32030.1, LOC_Os02g32060,
LOC_Os02g32060.1, LOC_Os02g32110, LOC_Os02g32120, LOC_Os02g32350, LOC_Os02g32420, LOC_Os02g32450, LOC_Os02g32490, LOC_Os02g32490.1, LOC_Os02g32650, LOC_Os02g32690, LOC_Os02g32760.1, LOC_Os02g32814, LOC_Os02g32814.1, LOC_Os02g32814.2, LOC_Os02g32840.1, LOC_Os02g33080, LOC_Os02g33140.1, LOC_Os02g33390, LOC_Os02g33490, LOC_Os02g33550, LOC_Os02g33710.2, LOC_Os02g33710.3, LOC_Os02g33780.1, LOC_Os02g33820.1, LOC_Os02g34410.2,
LOC_Os02g34430, LOC_Os02g34430.1, LOC_Os02g34560, LOC_Os02g34560.1, LOC_Os02g34650, LOC_Os02g34650.1, LOC_Os02g34690, LOC_Os02g34710, LOC_Os02g34729, LOC_Os02g34870, LOC_Os02g34940, LOC_Os02g34990, LOC_Os02g35070, LOC_Os02g35180, LOC_Os02g35180.1, LOC_Os02g35190, LOC_Os02g35200, LOC_Os02g35200.1, LOC_Os02g35292, LOC_Os02g35490, LOC_Os02g35870, LOC_Os02g36350, LOC_Os02g36390, LOC_Os02g36400, LOC_Os02g36414,
LOC_Os02g36590, LOC_Os02g36870.1, LOC_Os02g36874, LOC_Os02g36974, LOC_Os02g37300, LOC_Os02g37320.1, LOC_Os02g37330, LOC_Os02g37420, LOC_Os02g37420.1, LOC_Os02g37590, LOC_Os02g37590.1, LOC_Os02g37830, LOC_Os02g37830.1, LOC_Os02g37862.1, LOC_Os02g38050.1, LOC_Os02g38200, LOC_Os02g38230, LOC_Os02g38230.1, LOC_Os02g38350, LOC_Os02g38440.1, LOC_Os02g38914, LOC_Os02g39330.1, LOC_Os02g39330.2, LOC_Os02g39490, LOC_Os02g39620.1,
LOC_Os02g39850, LOC_Os02g40500.2, LOC_Os02g40810, LOC_Os02g40810.1, LOC_Os02g40830, LOC_Os02g40830.1, LOC_Os02g40840.1, LOC_Os02g40860, LOC_Os02g41580, LOC_Os02g41580.1, LOC_Os02g41590, LOC_Os02g41630, LOC_Os02g41630.1, LOC_Os02g41650, LOC_Os02g41650.1, LOC_Os02g41680, LOC_Os02g41780, LOC_Os02g41780.1, LOC_Os02g41840.1, LOC_Os02g42314, LOC_Os02g42320.1, LOC_Os02g42660, LOC_Os02g42890, LOC_Os02g42890.1, LOC_Os02g43020,
LOC_Os02g43590.1, LOC_Os02g43644, LOC_Os02g43690, LOC_Os02g43850, LOC_Os02g43850.1, LOC_Os02g43900, LOC_Os02g43940, LOC_Os02g44108, LOC_Os02g44108.1, LOC_Os02g44108.2, LOC_Os02g44220, LOC_Os02g44230, LOC_Os02g44290, LOC_Os02g44470, LOC_Os02g44710, LOC_Os02g44710.1, LOC_Os02g44720.1, LOC_Os02g44820, LOC_Os02g44860.1, LOC_Os02g45200.2, LOC_Os02g45540, LOC_Os02g45890, LOC_Os02g45930.1, LOC_Os02g45930.2, LOC_Os02g46260,
LOC_Os02g46260.1, LOC_Os02g46340, LOC_Os02g46340.1, LOC_Os02g46424, LOC_Os02g46500, LOC_Os02g46500.1, LOC_Os02g46510, LOC_Os02g46660, LOC_Os02g46690, LOC_Os02g46830, LOC_Os02g47000, LOC_Os02g47010, LOC_Os02g47140.1, LOC_Os02g47370.1, LOC_Os02g47450, LOC_Os02g47560, LOC_Os02g47660, LOC_Os02g47880, LOC_Os02g48000, LOC_Os02g48010, LOC_Os02g48110, LOC_Os02g48110.1, LOC_Os02g48210.1, LOC_Os02g48350, LOC_Os02g48470,
LOC_Os02g48470.1, LOC_Os02g48560.1, LOC_Os02g48610, LOC_Os02g48630, LOC_Os02g48630.1, LOC_Os02g48630.2, LOC_Os02g48640, LOC_Os02g48660.1, LOC_Os02g48710, LOC_Os02g48710.2, LOC_Os02g48714, LOC_Os02g48720, LOC_Os02g48720.1, LOC_Os02g48720.2, LOC_Os02g48730, LOC_Os02g48740, LOC_Os02g48780, LOC_Os02g48980, LOC_Os02g49070, LOC_Os02g49230, LOC_Os02g49320, LOC_Os02g49320.1, LOC_Os02g49440, LOC_Os02g49450, LOC_Os02g49460,
LOC_Os02g49650, LOC_Os02g49660, LOC_Os02g49850, LOC_Os02g49950, LOC_Os02g49950.1, LOC_Os02g49960, LOC_Os02g49980, LOC_Os02g50130.1, LOC_Os02g50174, LOC_Os02g50210, LOC_Os02g50240, LOC_Os02g50320, LOC_Os02g50340, LOC_Os02g50340.1, LOC_Os02g50350.1, LOC_Os02g50374, LOC_Os02g50470, LOC_Os02g50490, LOC_Os02g50620, LOC_Os02g50620.1, LOC_Os02g50860, LOC_Os02g50940, LOC_Os02g51420, LOC_Os02g51430, LOC_Os02g51500,
LOC_Os02g51610, LOC_Os02g51730, LOC_Os02g51890.1, LOC_Os02g51930.1, LOC_Os02g51970, LOC_Os02g52000.1, LOC_Os02g52010, LOC_Os02g52170.1, LOC_Os02g52314, LOC_Os02g52314.1, LOC_Os02g52410, LOC_Os02g52430, LOC_Os02g52550, LOC_Os02g52550.1, LOC_Os02g52560, LOC_Os02g52560.1, LOC_Os02g52590, LOC_Os02g52590.1, LOC_Os02g52620, LOC_Os02g52770, LOC_Os02g52830, LOC_Os02g52840, LOC_Os02g52860.1, LOC_Os02g52860.2, LOC_Os02g52960

Cell type: root epidermis, root epidermis
Plant Ontology: PO:0006036
